CPEB1 (cytoplasmic polyadenylation element binding protein 1)
Homo sapiens, ChEA3 tissue library, osteoblast

Content: genes co-expressed with the factor in samples of this tissue

Co-expressed genes (300):
TMEM144, RRAGD, LRRC8E, NCS1, CALB2, FOLR3, SPATA20P1, MMP2, SIGLEC9, CTTNBP2, GM2A, HSPA9, CRYM, ATP6V1H, SMYD3, GPR35, CNIH3, SLC31A2, CHST11, ABI3BP, RALA, FTCDNL1, CTSK, DUSP3, SCIN,
DCBLD2, APCDD1L, RGS3, HPS3, RPEP6, STEAP3, DYRK3, RAB27B, TREML3P, ENOX1, TREML4, CIMAP3, CENPBD2P, EFR3B, FAM124A, ITGB3, PNPLA3, HS3ST2, XYLB, STEAP1B, RP11-301G23.1, EDEM1, SLC22A1, ADCY10, GPNMB,
TMEM132B, SIGLEC15, CBLB, RETREG1, KIF3C, NEK11, PHEX, EML1, KCNC4, ARL4C, ARL8B, EEIG1, KICS2, B4GALT6, SNX9, TRIB1, COL6A3, ADGRF4, NTNG1, PNMA6A, DUSP6, M6PR, HIVEP2, BROX, RND3,
OR8B5P, ENTHD1, MMP15, ADAMTS18, SPRING1, NRP1, SLC15A4, BMP2K, MMP14, E2F7, INSYN2A, CCR1, ATP6V0E1, COL6A6, HK2, CDH19, ZCCHC14, CHRNA9, CREG1, PHOSPHO1, MIPEP, ASAH1, FST, FOXB1, HKDC1,
RP11-350G24.2, SLC11A2, TSPAN7, IFNWP19, PAQR8, SERPINA9, ATP6V1C1, TOM1, SMAD7, TACR2, MSI1, RP11-15P13.1, AKR1C5P, RRAGC, MANBA, HCG4, DTNA, ABC7-42418200C9.1, SPRN, RAP1GAP, ATP6V1A, SNX10, HMGN1P14, HRK, DUSP10,
LRRC4, RP5-827A12.2, UBXN8, SH3BP4, SLC22A23, DPP6, VAT1, CUBN, SLC25A30, REP15, ADAMDEC1, CPED1, LYST, LBP, RAPGEF5, NAP1L2, PANX2, RP11-486O13.5, OSGIN1, ARSG, FGF8, UTP25, DGKG, F8, CD109,
GLB1L, HEXB, ELAVL3, ENPP2, TGIF1, NCR3LG1, AP1AR, NTNG2, RP11-521D12.4, GRIA4, SIGLEC18P, CA12, PNLIPRP3, CD63, MIMS1, AC090094.1, SLC2A3, NRXN2, RAB10, TIMM8AP1, RSL24D1P9, LRP8, EEF1A1P31, BTBD9, CD36,
RP11-616K22.1, ABL2, OPRK1, ANO5, CYLD, AC008686.1, DOCK10, ADAMTS16, SLC6A8, LRTM1, RPLP0P2, NRG1, MUC7, MAFG, RAB11FIP5, RP11-109G23.1, CARS2, ATP6V1B2, TPST1, CARD6, CTD-2028E8.1, CLMP, HNF1B, PLEKHM1, MTHFD2P3,
MTHFD2P1, AFF2, ETV1, FFAR2, RP11-84O12.3, NKX3-1, C14orf132, UFM1, AC009518.3, QNG1, UAP1L1, PDPN, CEACAMP7, HSPD1P14, OR2L13, OR9I2P, SLC8A3, WASHC5, AC073135.7, SEPTIN14P13, SEPTIN14P3, SEPT14P9, TNIP3, STPG1, ABCA13,
MOSPD1, RP11-468E2.1, PAG1, DDX39BP2, RP11-43P5.1, ASPH, LIPG, PLA2G15, GNPTAB, ITGA2, ITPRIPL2, ANKRD30B, P4HA2, DNAAF11, ABHD2, ZNF525, RP11-407A16.1, RP11-93O17.2, AC002429.5, PIP4P2, KCNJ15, GALNT9, PGAM1P1, RP11-383B24.3, IRX3,
MINAR2, ZNF365, KDSR, RPS3AP46, ADGRL4, VIM, TRBV30, C3orf85, SOD1P2, TBR1, TCTN2, BHLHE40, VDAC1P10, RPS7P12, HLCS, CSTB, CTD-2320J21.1, SRXN1, MTND4P5, IL36RN, DIRAS1, CCN5, HMGB3P8, TFEC, SCUBE1,
RP13-977E11.1, RASA1, RP11-151H2.1, MFHAS1, CTSB, DCDC2C, RAB7A, AC083855.5, CLDN14, VAC14, CLEC19A, HMOX1, FTH1P6, FAM81B, C3orf18, TEDDM1, AC004386.4, RNMT, OOSP1, GCM1, SERINC5, SPATA4, LRP3, SERPINE3, ADAM20
